Translationally-controlled tumor protein (TPT1)
Therapeutic Target Database, discontinued target

Gene: TPT1
Synonyms: p23; TPT1; TCTP; Histamine-releasing factor; HRF; Fortilin
Function: Involved in calcium binding and microtubule stabilization.

Drugs by highest clinical status
Discontinued in Phase 1/2: CER-227185 (inhibitor)
